nephrosclerosis
Rattus norvegicus, Alliance of Genome Resources disease annotations

Hardening of the KIDNEY due to infiltration by fibrous connective tissue (FIBROSIS), usually caused by renovascular diseases or chronic HYPERTENSION. Nephrosclerosis leads to renal ISCHEMIA.

Identifier: DOID:11664
Synonyms: Nephroscleroses; renal sclerosis
Parent terms: is a renal hypertension; is a kidney disease
Evidence codes: IEA electronic annotation; IMP mutant phenotype

Associated genes (6):
- Ace2 (angiotensin converting enzyme 2): marker via orthology, IEA based on ACE2 (Hsa)
- Adrb1 (adrenoceptor beta 1): implicated via orthology, IEA based on ADRB1 (Hsa)
- Mthfr (methylenetetrahydrofolate reductase): implicated via orthology, IEA based on MTHFR (Hsa)
- Ptgds (prostaglandin D2 synthase): marker via orthology, IEA based on PTGDS (Hsa)
- Mir214 (microRNA 214): marker via orthology, IEA based on MIR214 (Hsa)
- Ace (angiotensin I converting enzyme): marker via orthology, IEA based on ACE (Hsa) | implicated, IMP PMID:10580398
